Organism: Homo sapiens
Source: Harmonizome dataset Pathway Commons Protein-Protein Interactions
Set type: interacting protein
Association: protein-protein associations from low-throughput or high-throughput protein-protein interaction data
Measurement: association by data aggregation

Genes (88):
- B3GALT6 (beta-1,3-galactosyltransferase 6)
- B3GAT1 (beta-1,3-glucuronyltransferase 1)
- B3GAT2 (beta-1,3-glucuronyltransferase 2)
- B3GAT3 (beta-1,3-glucuronyltransferase 3)
- B4GALT7 (beta-1,4-galactosyltransferase 7)
- CASK (calcium/calmodulin dependent serine protein kinase)
- CASP3 (caspase 3)
- CCL5 (C-C motif chemokine ligand 5)
- CDC42 (cell division cycle 42)
- CXCR4 (C-X-C motif chemokine receptor 4)
- DVL1 (dishevelled segment polarity protein 1)
- DVL2 (dishevelled segment polarity protein 2)
- DVL3 (dishevelled segment polarity protein 3)
- ELAVL1 (ELAV like RNA binding protein 1)
- EXT1 (exostosin glycosyltransferase 1)
- EXT2 (exostosin glycosyltransferase 2)
- F2 (coagulation factor II, thrombin)
- FGF2 (fibroblast growth factor 2)
- FN1 (fibronectin 1)
- FOS (Fos proto-oncogene, AP-1 transcription factor subunit)
- GIPC1 (GIPC PDZ domain containing family member 1)
- GLCE (glucuronic acid epimerase)
- GXYLT1 (glucoside xylosyltransferase 1)
- HPSE (heparanase)
- HPSE2 (heparanase 2 (inactive))
- HRAS (HRas proto-oncogene, GTPase)
- HS2ST1 (heparan sulfate 2-O-sulfotransferase 1)
- HS3ST1 (heparan sulfate-glucosamine 3-sulfotransferase 1)
- HS3ST2 (heparan sulfate-glucosamine 3-sulfotransferase 2)
- HS3ST3A1 (heparan sulfate-glucosamine 3-sulfotransferase 3A1)
- HS3ST3B1 (heparan sulfate-glucosamine 3-sulfotransferase 3B1)
- HS3ST4 (heparan sulfate-glucosamine 3-sulfotransferase 4)
- HS3ST5 (heparan sulfate-glucosamine 3-sulfotransferase 5)
- HS3ST6 (heparan sulfate-glucosamine 3-sulfotransferase 6)
- HS6ST1 (heparan sulfate 6-O-sulfotransferase 1)
- HS6ST2 (heparan sulfate 6-O-sulfotransferase 2)
- HS6ST3 (heparan sulfate 6-O-sulfotransferase 3)
- JUN (Jun proto-oncogene, AP-1 transcription factor subunit)
- LRP1 (LDL receptor related protein 1)
- LRP10 (LDL receptor related protein 10)
- LRP12 (LDL receptor related protein 12)
- LRP2 (LDL receptor related protein 2)
- LRP8 (LDL receptor related protein 8)
- MAPK1 (mitogen-activated protein kinase 1)
- MAPK3 (mitogen-activated protein kinase 3)
- MAPK8 (mitogen-activated protein kinase 8)
- MDK (midkine)
- MMP9 (matrix metallopeptidase 9)
- NDST1 (N-deacetylase and N-sulfotransferase 1)
- NDST2 (N-deacetylase and N-sulfotransferase 2)
- NDST3 (N-deacetylase and N-sulfotransferase 3)
- NDST4 (N-deacetylase and N-sulfotransferase 4)
- PIK3CA (phosphatidylinositol-4,5-bisphosphate 3-kinase catalytic subunit alpha)
- PIK3R1 (phosphoinositide-3-kinase regulatory subunit 1)
- PIP4K2A (phosphatidylinositol-5-phosphate 4-kinase type 2 alpha)
- PIP4K2B (phosphatidylinositol-5-phosphate 4-kinase type 2 beta)
- PIP5K1A (phosphatidylinositol-4-phosphate 5-kinase type 1 alpha)
- PIP5K1B (phosphatidylinositol-4-phosphate 5-kinase type 1 beta)
- PIP5K1C (phosphatidylinositol-4-phosphate 5-kinase type 1 gamma)
- PLCG1 (phospholipase C gamma 1)
- PLG (plasminogen)
- PPIB (peptidylprolyl isomerase B)
- PRKACA (protein kinase cAMP-activated catalytic subunit alpha)
- PRKCA (protein kinase C alpha)
- PRKCB (protein kinase C beta)
- PRKCD (protein kinase C delta)
- PRKCE (protein kinase C epsilon)
- PRKCG (protein kinase C gamma)
- PRKCH (protein kinase C eta)
- PRKCQ (protein kinase C theta)
- PTEN (phosphatase and tensin homolog)
- PTK2 (protein tyrosine kinase 2)
- PTN (pleiotrophin)
- PXN (paxillin)
- RAC1 (Rac family small GTPase 1)
- RACK1 (receptor for activated C kinase 1)
- RHOA (ras homolog family member A)
- SDC2 (syndecan 2)
- SDC3 (syndecan 3)
- SDCBP (syndecan binding protein)
- SRC (SRC proto-oncogene, non-receptor tyrosine kinase)
- STAT1 (signal transducer and activator of transcription 1)
- STAT3 (signal transducer and activator of transcription 3)
- TANK (TRAF family member associated NFKB activator)
- TGFB1I1 (transforming growth factor beta 1 induced transcript 1)
- TGFB3 (transforming growth factor beta 3)
- TIAM1 (TIAM Rac1 associated GEF 1)
- UBC (ubiquitin C)

Gene list: SDC4
syndecan 4. The protein encoded by this gene is a transmembrane (type I) heparan sulfate proteoglycan that functions as a receptor in intracellular signaling. The encoded protein is found as a homodimer and is a member of the syndecan proteoglycan family. This gene is found on chromosome 20, while a pseudogene has been found on chromosome 22. [provided by RefSeq, Jul 2008] (NCBI Entrez Gene Database, 6385)
Link: http://www.ncbi.nlm.nih.gov/gene/6385
